Organism: Homo sapiens
Source: Harmonizome dataset CCLE Cell Line Gene Mutation Profiles
Set type: cell line
Association: gene-cell line associations by mutation of gene in cell line
Measurement: gene mutation by hybrid capture sequencing

Genes (105):
- SLC14A1 (solute carrier family 14 member 1 (Kidd blood group))
- FGFR3 (fibroblast growth factor receptor 3)
- CLTCL1 (clathrin heavy chain like 1)
- BCL6 (BCL6 transcription repressor)
- EPHA4 (EPH receptor A4)
- IL21R (interleukin 21 receptor)
- EDN1 (endothelin 1)
- MAML3 (mastermind like transcriptional coactivator 3)
- UNC79 (unc-79 subunit of NALCN channel complex)
- MAP3K1 (mitogen-activated protein kinase kinase kinase 1)
- TLK1 (tousled like kinase 1)
- CEP43 (centrosomal protein 43)
- GRIA3 (glutamate ionotropic receptor AMPA type subunit 3)
- NFKBIA (NFKB inhibitor alpha)
- NR1H2 (nuclear receptor subfamily 1 group H member 2)
- TET1 (tet methylcytosine dioxygenase 1)
- RAPGEF2 (Rap guanine nucleotide exchange factor 2)
- COL14A1 (collagen type XIV alpha 1 chain)
- PKMYT1 (protein kinase, membrane associated tyrosine/threonine 1)
- ADAMTSL3 (ADAMTS like 3)
- IRF4 (interferon regulatory factor 4)
- BMP4 (bone morphogenetic protein 4)
- PRDM16 (PR/SET domain 16)
- BCL2L1 (BCL2 like 1)
- MLLT11 (MLLT11 transcription factor 7 cofactor)
- NEK5 (NIMA related kinase 5)
- EPHB6 (EPH receptor B6)
- HIF1A (hypoxia inducible factor 1 subunit alpha)
- TNFRSF11B (TNF receptor superfamily member 11b)
- PKHD1 (PKHD1 ciliary IPT domain containing fibrocystin/polyductin)
- ALPK2 (alpha kinase 2)
- ITPR1 (inositol 1,4,5-trisphosphate receptor type 1)
- BMI1 (BMI1 proto-oncogene, polycomb ring finger)
- PTCH2 (patched 2)
- BICRA (BRD4 interacting chromatin remodeling complex associated protein)
- NRBP1 (nuclear receptor binding protein 1)
- EXT1 (exostosin glycosyltransferase 1)
- TTN (titin)
- MAP3K9 (mitogen-activated protein kinase kinase kinase 9)
- NEXMIF (neurite extension and migration factor)
- MLLT3 (MLLT3 super elongation complex subunit)
- NOTCH4 (notch receptor 4)
- ACACA (acetyl-CoA carboxylase alpha)
- MAP3K20 (mitogen-activated protein kinase kinase kinase 20)
- AXIN1 (axin 1)
- NCAM1 (neural cell adhesion molecule 1)
- ITGAV (integrin subunit alpha V)
- PAX3 (paired box 3)
- EP300 (EP300 lysine acetyltransferase)
- STK31 (serine/threonine kinase 31)
- ADGRG4 (adhesion G protein-coupled receptor G4)
- PTPN1 (protein tyrosine phosphatase non-receptor type 1)
- PMS1 (PMS1 homolog 1, mismatch repair system component)
- AKAP12 (A-kinase anchoring protein 12)
- CHD8 (chromodomain helicase DNA binding protein 8)
- HOXC11 (homeobox C11)
- PRKCA (protein kinase C alpha)
- PRKDC (protein kinase, DNA-activated, catalytic subunit)
- LRRC7 (leucine rich repeat containing 7)
- CIITA (class II major histocompatibility complex transactivator)
- MYD88 (MYD88 innate immune signal transduction adaptor)
- TRPS1 (transcriptional repressor GATA binding 1)
- CIT (citron rho-interacting serine/threonine kinase)
- CDK11B (cyclin dependent kinase 11B)
- NUP214 (nucleoporin 214)
- MYB (MYB proto-oncogene, transcription factor)
- CTDSPL (CTD small phosphatase like)
- KLK7 (kallikrein related peptidase 7)
- MKNK2 (MAPK interacting serine/threonine kinase 2)
- SORL1 (sortilin related receptor 1)
- FN1 (fibronectin 1)
- RPS6KL1 (ribosomal protein S6 kinase like 1)
- LRGUK (leucine rich repeats and guanylate kinase domain containing)
- GUCY2C (guanylate cyclase 2C)
- PIM3 (Pim-3 proto-oncogene, serine/threonine kinase)
- DYRK1A (dual specificity tyrosine phosphorylation regulated kinase 1A)
- CSMD3 (CUB and Sushi multiple domains 3)
- BIRC5 (baculoviral IAP repeat containing 5)
- KAT6B (lysine acetyltransferase 6B)
- CDK8 (cyclin dependent kinase 8)
- PRKCE (protein kinase C epsilon)
- ILK (integrin linked kinase)
- WRN (WRN RecQ like helicase)
- NCOA3 (nuclear receptor coactivator 3)
- ETV1 (ETS variant transcription factor 1)
- NPAT (nuclear protein, coactivator of histone transcription)
- VEGFC (vascular endothelial growth factor C)
- WNK1 (WNK lysine deficient protein kinase 1)
- MSN (moesin)
- ETV6 (ETS variant transcription factor 6)
- ADAM28 (ADAM metallopeptidase domain 28)
- NRK (Nik related kinase)
- NPR2 (natriuretic peptide receptor 2)
- SMG1 (SMG1 nonsense mediated mRNA decay associated PI3K related kinase)
- FLI1 (Fli-1 proto-oncogene, ETS transcription factor)
- SLC6A8 (solute carrier family 6 member 8)
- GLG1 (golgi glycoprotein 1)
- GRK1 (G protein-coupled receptor kinase 1)
- GRIN2B (glutamate ionotropic receptor NMDA type subunit 2B)
- TENM1 (teneurin transmembrane protein 1)
- ARHGEF10 (Rho guanine nucleotide exchange factor 10)
- AAK1 (AP2 associated kinase 1)
- MAP3K14 (mitogen-activated protein kinase kinase kinase 14)
- OBSCN (obscurin, cytoskeletal calmodulin and titin-interacting RhoGEF)
- EPHB4 (EPH receptor B4)

Set: L428
